Organism: Saccharomyces cerevisiae S288C
Source: Gene Ontology annotations
Aspect: biological process
Evidence codes: IDA direct assay; IMP mutant phenotype

Genes annotated directly (1):
- FUI1 (uridine permease): involved in, IMP PMID:10827169; IDA PMID:16854981; IMP PMID:16854981

GO term: uridine transmembrane transport
The directed movement of uridine, uracil riboside, across a lipid bilayer, by means of some agent such as a transporter or pore.
Identifier: GO:0015862
Parent terms: is a pyrimidine nucleoside transport; is a pyrimidine-containing compound transmembrane transport; is a nucleoside transmembrane transport
